Organism: Homo sapiens
Source: miEAA, GO Annotations indirect mature

microRNAs (40):
hsa-miR-1-3p, hsa-miR-1277-5p, hsa-miR-132-3p, hsa-miR-148b-3p, hsa-miR-155-5p, hsa-miR-181a-5p, hsa-miR-190a-3p, hsa-miR-198, hsa-miR-19a-3p, hsa-miR-19b-3p, hsa-miR-21-5p, hsa-miR-223-5p, hsa-miR-2681-5p, hsa-miR-297, hsa-miR-30a-3p, hsa-miR-335-5p, hsa-miR-377-3p, hsa-miR-3924, hsa-miR-3973, hsa-miR-4432, hsa-miR-4501, hsa-miR-466, hsa-miR-4666a-5p, hsa-miR-4787-3p, hsa-miR-489-3p,
hsa-miR-5011-5p, hsa-miR-520g-3p, hsa-miR-520h, hsa-miR-548u, hsa-miR-5589-3p, hsa-miR-567, hsa-miR-574-5p, hsa-miR-6507-3p, hsa-miR-670-5p, hsa-miR-675-3p, hsa-miR-6867-5p, hsa-miR-7161-5p, hsa-miR-8070, hsa-miR-877-5p, hsa-miR-888-5p

microRNA set: ventricular cardiac myofibril assembly (GO:0055005)
